Organism: Drosophila melanogaster
Source: Alliance of Genome Resources disease annotations
Evidence codes: IEA electronic annotation

Associated genes (37):
- tsr (twinstar): marker via orthology, IEA based on Cfl1 (Rno)
- Abl (Abl tyrosine kinase): marker via orthology, IEA based on Abl1 (Rno)
- Ccn (Ccn): marker via orthology, IEA based on Ccn2 (Rno)
- arg (arginase): marker via orthology, IEA based on Arg1 (Rno), Arg2 (Rno)
- sro (shroud): marker via orthology, IEA based on Hsd11b2 (Rno)
- ppk22 (pickpocket 22): marker via orthology, IEA based on Scnn1g (Rno)
- Drice (Death related ICE-like caspase): marker via orthology, IEA based on Casp3 (Rno)
- Dcp-1 (Death caspase-1): marker via orthology, IEA based on Casp3 (Rno), Casp7 (Rno)
- CG6878 (uncharacterized protein): marker via orthology, IEA based on Romo1 (Rno)
- sona (sol narae): marker via orthology, IEA based on Adamts1 (Rno)
- Pvf1 (PDGF- and VEGF-related factor 1): marker via orthology, IEA based on Pdgfb (Rno)
- CatB (Catalase B): marker via orthology, IEA based on Cat (Rno)
- Decay (Death executioner caspase related to Apopain/Yama): marker via orthology, IEA based on Casp3 (Rno)
- Atg6 (Autophagy-related 6): marker via orthology, IEA based on Becn1 (Rno)
- Ance (Angiotensin converting enzyme): implicated via orthology, IEA based on Ace (Rno)
- Alr (Augmenter of liver regeneration): marker via orthology, IEA based on Gfer (Rno)
- Snoo (Sno oncogene): marker via orthology, IEA based on Skil (Rno)
- CG43373 (uncharacterized protein): marker via orthology, IEA based on Adcy6 (Rno)
- Keap1 (Keap1): marker via orthology, IEA based on Keap1 (Rno)
- Nach (nach): marker via orthology, IEA based on Scnn1b (Rno)
- Parp1 (Poly-(ADP-ribose) polymerase 1): marker via orthology, IEA based on Parp1 (Rno)
- Akt (Akt kinase): marker via orthology, IEA based on Akt1 (Rno)
- ppk (pickpocket): marker via orthology, IEA based on Scnn1b (Rno)
- ppk8 (pickpocket 8): marker via orthology, IEA based on Scnn1b (Rno)
- ppk16 (pickpocket 16): marker via orthology, IEA based on Scnn1b (Rno)
- rl (rolled): implicated via orthology, IEA based on Mapk1 (Rno), Mapk3 (Rno)
- Hsc70-3 (Heat shock protein 70 cognate 3): marker via orthology, IEA based on Hspa5 (Rno)
- Spn28Dc (Serpin 28Dc): marker via orthology, IEA based on Serpine1 (Rno)
- ppk12 (pickpocket 12): marker via orthology, IEA based on Scnn1b (Rno)
- Acer (Angiotensin-converting enzyme-related): implicated via orthology, IEA based on Ace (Rno)
- mTor (mechanistic Target of rapamycin): marker via orthology, IEA based on Mtor (Rno)
- Dop1R1 (Dopamine 1-like receptor 1): marker via orthology, IEA based on Drd1 (Rno)
- Dif (Dorsal-related immunity factor): implicated via orthology, IEA based on Relb (Rno)
- stl (stall): marker via orthology, IEA based on Adamts1 (Rno)
- Pak (p21-activated kinase): marker via orthology, IEA based on Pak2 (Rno)
- Cat (Catalase): marker via orthology, IEA based on Cat (Rno)
- ppk28 (pickpocket 28): marker via orthology, IEA based on Scnn1b (Rno)

Further genes annotated to more specific terms (2):
- Timp (Tissue inhibitor of metalloproteases)
- dpp (decapentaplegic)

Disease: ureteral obstruction
An urinary tract obstruction that is characterized by a blockage in one or both of the tubes (ureters) that carry urine from the kidneys to the bladder.
Identifier: DOID:5199
Synonyms: ureteral obstructions
Parent terms: is a ureteral disease; is a urinary tract obstruction
Child terms with annotated genes: congenital anomalies of the kidney and urinary tract 2 (2)
